Organism: Homo sapiens
Source: miEAA, GO Annotations indirect mature

microRNAs (22):
hsa-miR-5693, hsa-miR-218-5p, hsa-miR-1307-3p, hsa-miR-4772-3p, hsa-miR-6791-3p, hsa-miR-891a-3p, hsa-miR-484, hsa-miR-6890-3p, hsa-miR-6741-3p, hsa-miR-1304-3p, hsa-miR-760, hsa-miR-6829-3p, hsa-miR-1281, hsa-miR-615-3p, hsa-miR-143-5p, hsa-miR-5698, hsa-miR-4638-5p, hsa-miR-504-3p, hsa-miR-6499-3p, hsa-miR-5193, hsa-miR-4284, hsa-miR-324-3p

microRNA set: monosialoganglioside sialyltransferase activity (GO:0047288)
